receptor transactivation (GO:0035624)
Mus musculus, miEAA, GO Annotations indirect mature

microRNAs (12):
- mmu-miR-10b-5p
- mmu-miR-10a-5p
- mmu-miR-495-3p
- mmu-miR-377-3p
- mmu-miR-339-5p
- mmu-let-7b-5p
- mmu-miR-124-3p
- mmu-miR-292a-5p
- mmu-miR-290a-5p
- mmu-miR-706
- mmu-miR-17-5p
- mmu-miR-1192
